invasive aspergillosis
Homo sapiens, Harmonizome dataset DISEASES Text-mining Gene-Disease Association Evidence Scores

An aspergillosis that is a serious fungal infection of the lung with pneumonia caused by Aspergillus, which spreads to other parts of the body through bloodstream in patients with acute leukemia and recipients of tissue transplants. Clinical symptoms include pulmonary nodules and hemorrhage. (Human Disease Ontology, DOID_0050073)

Set type: disease
Association: gene-disease associations from automated text-mining of biomedical literature
Measurement: association by text-mining

Genes (119):
FLNC IFNG PLB1 SYPL1 CYP2C19 POTEF DECR1 LAMB4 CALM3 CALM2 CRHR1 CALM1 TLR4 TLR2 HHAT SFTPA2 HCCAT5 ATF7 CD4 CXCL2 PES1 FXYD5 RASA1 CD99 NUDC
NKX6-2 SFTPA1 HSP90AA1 TLR9 DERA TSR1 TYROBP MSMO1 CACNA1B LAMB1 IL17A CD83 BBS9 SYK TLR6 CDK13 CAT CYP2C9 CCL20 CSF2 CABIN1 MLLT10 IL10RB VAV1 IGLV9-49
IL27 NCF2 MBL2 IL10 SQLE NELFCD TNF AJAP1 ARAF PPIG EIF2AK4 CCR7 TLR1 CD209 PGM3 PRDX5 CD79A CDC37 SALL1 RETNLB RNASEH2A CTSE METAP2 KLF10 CARD9
DCLRE1C CCL3 MECOM CD86 HLA-C ATP12A ATP4A TAF8 CD52 OR6B2 CCL2 TRIM37 MITF YAP1 MPO SLCO1B3 ARHGDIA CCL13 MID2 F12 MERTK IL12B SLC1A5 CXCL10 CXCL1
FN1 CNOT2 TLR3 IL23A GOT1 CD40LG ITGAM SLC11A2 CARS1 TKT GOT2 CCR2 F3 CANX CD34 SLCO1B1 ERN1 CCL19 ARG1
